GO term: type B pancreatic cell development
Species: Danio rerio
Database: Gene Ontology annotations
Description: The process whose specific outcome is the progression of a type B pancreatic cell over time, from its formation to the mature structure. A type B pancreatic cell is a cell located towards center of the islets of Langerhans that secretes insulin.
Identifier: GO:0003323
Synonyms: pancreatic B cell development; pancreatic beta cell development
Parent terms: is a epithelial cell development; part of type B pancreatic cell differentiation
Aspect: biological process
Evidence codes: IMP mutant phenotype

Genes annotated directly (15):
- lepr (leptin receptor): acts upstream of or within, IMP PMID:26903647
- gcga (glucagon a): acts upstream of or within, IMP PMID:25852199
- cdkal1 (CDKAL1 threonylcarbamoyladenosine tRNA methylthiotransferase): acts upstream of or within, IMP PMID:26963759
- fitm2 (fat storage inducing transmembrane protein 2): acts upstream of or within, IMP PMID:26963759
- dachb (dachshund b): acts upstream of or within, IMP PMID:33449448
- ide (insulin degrading enzyme): acts upstream of or within, IMP PMID:26963759
- gck (glucokinase (hexokinase 4)): acts upstream of or within, IMP PMID:26963759
- slc30a8 (solute carrier family 30 member 8): acts upstream of or within, IMP PMID:26963759
- hnf4a (hepatocyte nuclear factor 4, alpha): acts upstream of or within, IMP PMID:26963759
- glis3 (GLIS family zinc finger 3): acts upstream of or within, IMP PMID:26963759
- wfs1b (Wolfram syndrome 1b (wolframin)): acts upstream of or within, IMP PMID:26963759
- ankrd55 (ankyrin repeat domain 55): acts upstream of or within, IMP PMID:26963759
- dhps (deoxyhypusine synthase): acts upstream of or within, IMP PMID:26299433
- hnf1ba (HNF1 homeobox Ba): acts upstream of or within, IMP PMID:23720049; IMP PMID:26963759
- isl1a (ISL LIM homeobox 1a): acts upstream of or within, IMP PMID:23518338
